CEFPIROME
Homo sapiens, Probes & Drugs

Targets (8):
- DACA: inhibitor; drug target
- DACB: inhibitor; drug target
- DACC: inhibitor; drug target
- FFP: biochemical pActivity 4.31
- FTSI: inhibitor; drug target
- MRCA: inhibitor; drug target
- MRCB: inhibitor; drug target
- MRDA: inhibitor; drug target
